Organism: Homo sapiens
Source: Rat Genome Database disease ontology annotations
Evidence codes: ISO sequence orthology

Genes annotated directly (1):
- CD1D (CD1d molecule): exacerbates, ISO PMID:30185591

Further genes annotated to more specific terms (26):
- APOE (apolipoprotein E)
- ATM (ATM serine/threonine kinase)
- CCL2 (C-C motif chemokine ligand 2)
- CCL20 (C-C motif chemokine ligand 20)
- CCR5 (C-C motif chemokine receptor 5)
- CCR6 (C-C motif chemokine receptor 6)
- CD274 (CD274 molecule)
- CXCR3 (C-X-C motif chemokine receptor 3)
- EIF2AK2 (eukaryotic translation initiation factor 2 alpha kinase 2)
- HLA-B (major histocompatibility complex, class I, B)
- IFNB1 (interferon beta 1)
- IFNG (interferon gamma)
- IL10 (interleukin 10)
- IL1B (interleukin 1 beta)
- IL1RN (interleukin 1 receptor antagonist)
- IL21 (interleukin 21)
- IL23A (interleukin 23 subunit alpha)
- KDR (kinase insert domain receptor)
- RIPK3 (receptor interacting serine/threonine kinase 3)
- RNASEL (ribonuclease L)
- STAT4 (signal transducer and activator of transcription 4)
- TLR2 (toll like receptor 2)
- TLR4 (toll like receptor 4)
- TLR9 (toll like receptor 9)
- TNF (tumor necrosis factor)
- TNFRSF1A (TNF receptor superfamily member 1A)

Disease: Viral Eye Infections
Infections of the eye caused by minute intracellular agents. These infections may lead to severe inflammation in various parts of the eye - conjunctiva, iris, eyelids, etc. Several viruses have been identified as the causative agents. Among these are Herpesvirus, Adenovirus, Poxvirus, and Myxovirus.
Identifier: DOID:9005295
Synonyms: viral eye infection; Viral Ocular Infection; viral ocular infections
Parent terms: is a Eye Infections; is a viral infectious disease
Child terms with annotated genes: herpes simplex virus keratitis (23); cytomegalovirus retinitis (5)
